Organism: Mus musculus
Source: CellMarker 2.0
Tissue: Intestine
Condition: normal

Marker genes (1):
- Cdx2 (caudal type homeobox 2): experiment (PMID 35364010)

Cell type: Intestinal cell, Intestine
Papers: GP2-enriched pancreatic progenitors give rise to functional beta cells in vivo and eliminate the risk of teratoma formation. Stem cell reports 2022 (PMID 35364010)
